Organism: Caenorhabditis elegans
Source: WormBase anatomy annotations
Further genes annotated only to more specific terms: 2503

Genes expressed here (16):
- spin-3 (Major facilitator superfamily (MFS) profile domain-containing protein): partial, WBPaper00050558
- C54D10.5 (G-protein coupled receptors family 1 profile domain-containing protein): partial, WBPaper00050558
- nlp-14 (Neuropeptide-Like Protein): partial, WBPaper00004975; WBPaper00042229
- F10E7.9 (Amino acid permease/ SLC12A domain-containing protein): WBPaper00005281
- elt-1 (GATA-type domain-containing protein;Transcription factor elt-1): WBPaper00042315
- nlp-15 (Neuropeptide-Like Protein): partial, WBPaper00004975
- sru-17 (Serpentine Receptor, class U): partial, WBPaper00053510
- cam-1 (Tyrosine-protein kinase receptor cam-1): partial, WBPaper00003851
- pkc-1 (Protein kinase C;Protein kinase C-like 1B): WBPaper00001919
- daf-1 (Cell surface receptor daf-1): partial, WBPaper00004282
- nhr-66 (Nuclear hormone receptor family member nhr-66): WBPaper00003754
- nlp-7 (Neuropeptide-like protein 7): partial, WBPaper00004975
- mig-13 (Abnormal cell migration protein 13): WBPaper00003594
- oig-1 (Immunoglobulin domain-containing protein oig-1): partial
- nlp-8 (SFDRMGGTEFGLM): partial, WBPaper00004975
- lron-6 (eLRR (extracellular Leucine-Rich Repeat) ONly): partial, WBPaper00040470

Structure: retrovesicular ganglion neuron
neuron whose cell body is in the retrovesicular ganglion.
Identifier: WBbt:0005403
Parent terms: is a neuron; part of retrovesicular ganglion
Child terms with annotated genes: AVG (799); AS1 (493); RIGR (53); RIGL (240); RIFR (51); RIFL (51); VD2 (105); VD1 (102); VB2 (600); VB1 (737); DD1 (553); DB2 (792); DB1 (895); DA1 (750); VA1 (593); SABVR (53); SABVL (238); SABD (229); AVFL (227); AVFR (36)
